Organism: Mus musculus
Source: CellMarker 2.0
Tissue: Testis
Condition: normal

Marker genes (1):
- Psmd9 (proteasome (prosome, macropain) 26S subunit, non-ATPase, 9): reported as P27; experiment (PMID 22419830)

Cell type: Mature sertoli cell, Testis
Cell Ontology: CL:0000216
Papers: NR5A1 is required for functional maturation of Sertoli cells during postnatal development. Reproduction (Cambridge, England) 2012 (PMID 22419830)
